Transcription factor: FOSL1 (FOS like 1, AP-1 transcription factor subunit)
Species: Homo sapiens
Database: ChEA3, Enrichr query co-occurrence library
Content: the 300 genes that most often appear with the factor in gene lists submitted for enrichment analysis

Co-occurring genes (299):
SERPINE1, EGR1, IER3, FOS, BHLHE40, MYC, DUSP5, JUN, PLAUR, TNFRSF12A, HBEGF, PHLDA1, CCN1, MAFF, EPHA2, CDKN1A, ATF3, THBS1, LIF, DUSP6, PTGS2, CCND1, DUSP4, AURKB, CD44,
PLAU, JUNB, GADD45A, CCL2, GADD45B, HMOX1, GDF15, ICAM1, PMAIP1, CCN2, CXCL2, CNTN1, EMP1, HOOK2, DDIT4, ERRFI1, TNFAIP3, ZFP36, CXCL1, IL6, RRM2, ADM, UPP1, FOSB, FHL2,
CXCL8, DUSP12, CDC20, EGR2, FOSL2, PPP1R15A, SLC7A5, TRIB1, TUBB6, HMGA2, CCNA2, KLF4, PXDN, GPRC5A, ETS1, SOCS3, CXCL10, CAV1, PLK2, MT2A, IGFBP3, KLF6, AREG, CEBPB, TNC,
EDN1, TIMP1, SPHK1, NR4A1, IL1B, PLK1, TOP2A, EREG, NT5E, PHLDA2, CEBPD, SLC7A11, FST, TINAGL1, TGM2, DKK1, CSTB, UBE2C, PTX3, BIRC5, KIF20A, ID1, HMGA1, VEGFA, MTHFD2,
SGK1, INHBA, RGS2, SDC4, ANXA1, TRIB3, CDK1, EGR3, IRF1, REXO2, AXL, CXXC1, SERPINB8, GEM, LDLR, SERPINB2, NCOA3, NFIL3, ADAMTS1, CCNB1, POLR1G, PLK3, BCL3, TM4SF1, ANGPTL4,
CHAC1, SMAD3, SPRY4, SLC20A1, SLC2A1, PPY, MKI67, NFKBIA, RGS16, GATD3, CSRNP1, PLAT, ITGA5, TGFBI, BIRC3, ETV4, CAVIN1, DLEC1, NR4A3, LMNA, SLC25A21, NR4A2, RND3, PRNP, STAT1,
SERPINE2, DDR2, ALDH1A3, CDC6, FN1, CDC25A, MYBL2, TPX2, BTG2, RELB, LRIG1, NUSAP1, FOXM1, CEP55, STC2, PRC1, CYP1B1, IER2, ANXA3, INSIG1, PPARG, PRSS23, SPRY2, MELK, TRIP13,
ANKRD1, ARL4C, NDRG1, GPAT3, AKAP12, CXCL3, CCL20, ADORA2B, HSPB1, TIPARP, ANXA2, SOX9, TFPI2, LOXL2, TXNRD1, CLCF1, COL1A1, DDIT3, S100A4, VIM, FSCN1, S100A10, AURKA, UBASH3B, TK1,
PBK, RUNX1, CCDC86, LAMC2, NFKBIZ, ETS2, G0S2, CSF1, ITGA3, LONP1, HSPA1A, NFKB2, CENPE, SLC38A1, ITGA2, SLC2A3, LAMB3, TMEM158, IL1A, ISG15, TXNIP, ACTN1, TPM1, EMP3, PGF,
TIMP3, KIF11, COL4A1, TAGLN, FANCA, VSIG2, LGALS3, EGFR, FASN, ADRB2, CDCA8, NAMPT, HIF1A, MYOF, KLF10, S100A6, PDGFA, OSMR, KLF5, NOCT, ID3, PMEPA1, FABP5P1, CKS2, EIF4EBP1,
KRT18, DUSP2, FXYD5, CPA4, IFIT3, CCNB2, DLGAP5, STC1, MET, KIF2C, NCAPG, ISG20, CXCR4, PFKFB3, SLCO4A1, MCL1, ANLN, ENC1, SQSTM1, IFIT1, CDKN3, NUPR1, LMNB1, TNFAIP6, SMAD7,
PSAT1, PRDM1, MYL9, ITGA6, ZC3H12A, FJX1, IGFBP6, LRP8, HMMR, DTL, IRS2, DDX21, JAG1, RHOB, MMP1, CSRP1, IL7R, BAG3, TNFAIP2, PROCR, SOAT2, PPIF, IL1RN, KIF23
